Disease: melancholic depression
Species: Caenorhabditis elegans
Database: Alliance of Genome Resources disease annotations
Description: A major depressive disorder characterized by near-complete absence of pleasure.
Identifier: DOID:1595
Synonyms: clinical depression; endogenous depression; major depressive disorder with melancholic features; melancholia; melancholias
Parent terms: is a major depressive disorder
Child terms with annotated genes: postpartum depression (2)
Evidence codes: IEA electronic annotation

Associated genes (4):
- acy-2 (adenylate cyclase): implicated via orthology, IEA based on ADCY7 (Hsa)
- morc-1 (ATPase morc-1): implicated via orthology, IEA based on Morc1 (Mmu)
- tph-1 (Biopterin-dependent aromatic amino acid hydroxylase family profile domain-containing protein): implicated via orthology, IEA based on Tph2 (Mmu)
- trak-1 (HAP1 N-terminal domain-containing protein): implicated via orthology, IEA based on Hap1 (Mmu)

Further genes annotated to more specific terms (1):
unc-49
